JMJD6 (jumonji domain containing 6, arginine demethylase and lysine hydroxylase) (part 4 of 5)
Homo sapiens, GTRD 20.06

Method: at least one ChIP-seq meta-cluster of the factor in the promoter, -1000 to +100 bp from the transcription start site

Bound genes, continued:
MIER3, MIF, MIF4GD, MIF4GD-DT, MIGA1, MIGA2, MIIP, MILIP, MIMS1, MINAR1, MINCR, MINDY1, MINDY2, MINDY2-DT, MINDY3, MINK1, MIOS, MIP, MIPEP, MIPEPP3, MIR100HG, MIR1258, MIR1260B, MIR1289-1, MIR1302-3,
MIR130AHG, MIR132, MIR1322, MIR153-1, MIR1538, MIR17HG, MIR181A2HG, MIR191, MIR1915, MIR1915HG, MIR193A, MIR193B, MIR193BHG, MIR194-2HG, MIR199A2, MIR2113HG, MIR212, MIR219A1, MIR219A2HG, MIR22HG, MIR301B, MIR3074, MIR3124, MIR3143, MIR3153,
MIR3155A, MIR3178, MIR3181, MIR3185, MIR3188, MIR3190, MIR3199-2, MIR31HG, MIR320A, MIR345, MIR34AHG, MIR3613, MIR3621, MIR3651, MIR3659HG, MIR3661, MIR3663, MIR3665, MIR3678, MIR378A, MIR378D2HG, MIR3912, MIR3913-1, MIR3928, MIR3939,
MIR425, MIR4258, MIR4281, MIR4300HG, MIR4425, MIR4434, MIR4449, MIR4453HG, MIR4458HG, MIR4470, MIR4479, MIR4492, MIR4497, MIR449C, MIR4500HG, MIR4505, MIR4512, MIR4515, MIR4519, MIR4521, MIR4522, MIR4530, MIR4536-1, MIR4634, MIR4638,
MIR4645, MIR4664, MIR4665, MIR4672, MIR4674, MIR4710, MIR4727, MIR4733, MIR4734, MIR4754, MIR4757, MIR4767, MIR4787, MIR4795, MIR4999, MIR5087, MIR5091, MIR5093, MIR5188, MIR548AL, MIR548AW, MIR567, MIR5689HG, MIR5695, MIR5696,
MIR5700, MIR5708, MIR5787, MIR601, MIR6090, MIR638, MIR6508, MIR6737, MIR6775, MIR6781, MIR6790, MIR6811, MIR6815, MIR6821, MIR6853, MIR6892, MIR7-3, MIR7-3HG, MIR7153, MIR7155, MIR759, MIR760, MIR762, MIR762HG, MIR7845,
MIR7973-1, MIR7973-2, MIR7977, MIR802, MIR8073, MIR9-1, MIR9-1HG, MIR9-3HG, MIR933, MIR942, MIR99AHG, MIRLET7I, MIRLET7IHG, MIS12, MIS18A, MIS18BP1, MISFA, MISO1, MISP3, MITD1, MIX23, MKKS, MKLN1, MKLN1-AS, MKNK1,
MKNK2, MKRN1, MKRN2, MKRN3, MKRN4P, MKS1, MLC1, MLEC, MLF1, MLF1-DT, MLF2, MLH1, MLH3, MLLT1, MLLT10, MLLT3, MLLT6, MLST8, MLXIP, MLXIPL, MMAB, MMACHC, MMADHC, MMADHC-DT, MMD,
MME, MMP11, MMP15, MMP16, MMP17, MMP24OS, MMP25, MMP28, MMRN1, MMS19, MMS22L, MMUT, MN1, MNAT1, MND1, MNT, MNX1, MOAP1, MOB1A, MOB1B, MOB3A, MOB3B, MOB3C, MOB4, MOCOS,
MOCS1, MOCS2, MOCS2-DT, MOCS3, MOGAT1, MOGS, MOK, MON1A, MON1B, MON2, MORC3, MORF4L1, MORF4L2, MORN1, MORN2, MORN3, MORN5, MOSMO, MOSPD2, MOSPD3, MOV10L1, MPC1, MPC2, MPDU1, MPDU1-AS1,
MPDZ, MPG, MPHOSPH10, MPHOSPH6, MPHOSPH9, MPI, MPLKIP, MPND, MPP2, MPP3, MPPE1, MPPED2, MPRIP, MPST, MPV17, MPV17L2, MR1, MRAP2, MRAS, MRC2, MRE11, MREG, MRFAP1, MRFAP1L2, MRGBP,
MRGPRG-AS1, MRI1, MRM1, MRM2, MRM3, MRNIP, MRNIP-DT, MRO, MROCKI, MROH1, MROH5, MROH8, MRPL1, MRPL11, MRPL12, MRPL13, MRPL14, MRPL15, MRPL16, MRPL17, MRPL18, MRPL19, MRPL2, MRPL20-AS1, MRPL21,
MRPL22, MRPL24, MRPL27, MRPL28, MRPL3, MRPL30, MRPL32, MRPL33, MRPL34, MRPL36, MRPL37, MRPL38, MRPL39, MRPL4, MRPL40, MRPL42, MRPL43, MRPL44, MRPL46, MRPL47, MRPL48, MRPL49, MRPL51, MRPL52, MRPL53,
MRPL54, MRPL55, MRPL57, MRPL58, MRPL9, MRPS10, MRPS11, MRPS12, MRPS14, MRPS15, MRPS16, MRPS17, MRPS18A, MRPS18B, MRPS18C, MRPS2, MRPS21, MRPS22, MRPS23, MRPS24, MRPS25, MRPS26, MRPS27, MRPS28, MRPS30,
MRPS30-DT, MRPS31, MRPS31P5, MRPS33, MRPS34, MRPS35, MRPS5, MRPS6, MRPS7, MRPS9-AS2, MRRF, MRS2, MRTFA, MRTFB, MRTO4, MSANTD2, MSANTD2-AS1, MSANTD3, MSANTD4, MSH3, MSH5, MSH5-SAPCD1, MSH6, MSI1, MSI2,
MSL1, MSL2, MSL3, MSMO1, MSRA, MSRB1, MST1, MSTO1, MSX1, MT-ATP6, MT-ATP8, MT-CO1, MT-CYB, MT-ND1, MT-ND3, MT-ND4, MT-ND4L, MT-ND5, MT-ND6, MT-RNR1, MT-RNR2, MT-TE, MT-TF, MT-TG, MT-TH,
MT-TI, MT-TK, MT-TL1, MT-TL2, MT-TM, MT-TP, MT-TQ, MT-TR, MT-TS1, MT-TS2, MT-TT, MT-TW, MT1F, MT1X, MT2A, MT3, MTA1, MTA1-DT, MTA2, MTA3, MTAP, MTARC2, MTBP, MTCH1, MTCH2,
MTCL1, MTCL2, MTCL3, MTCO1P12, MTCO3P12, MTCP1, MTDH, MTERF1, MTERF3, MTERF4, MTF1, MTF2, MTFMT, MTFP1, MTFR1, MTFR1L, MTG1, MTG2, MTHFD1, MTHFD1L, MTHFD2, MTHFD2L, MTHFR, MTHFS, MTHFSD,
MTIF2, MTIF3, MTLN, MTMR10, MTMR12, MTMR2, MTMR3, MTMR4, MTMR9, MTMR9LP, MTNAP1, MTND5P11, MTNR1A, MTO1, MTOR, MTPAP, MTPN, MTR, MTRES1, MTREX, MTRF1, MTRF1L, MTRFR, MTRR, MTSS1,
MTSS2, MTTP, MTX1, MTX2, MUC1, MUC12, MUL1, MUS81, MUTYH, MVB12A, MVD, MVK, MX1, MXD1, MXD3, MXD4, MXI1, MXRA7, MYADM, MYB, MYBBP1A, MYBL1, MYC, MYCBP, MYCBP2,
MYCBP2-AS1, MYCL, MYCN, MYCNOS, MYD88, MYDGF, MYG1, MYH10, MYH11, MYH9, MYH9-DT, MYL12-AS1, MYL12A, MYL12B, MYL3, MYL5, MYL6, MYL6B, MYL6B-AS1, MYLIP, MYLK, MYNN, MYO10, MYO15B, MYO18A,
MYO19, MYO1B, MYO1C, MYO1D, MYO1E, MYO1F, MYO3B-AS1, MYO5A, MYO7A, MYO9A, MYO9B, MYOF, MYOM1, MYORG, MYPOP, MYRF, MZF1, MZT2A, MZT2B, N4BP1, N4BP2, N4BP2L2, NAA10, NAA15, NAA16,
NAA20, NAA25, NAA30, NAA35, NAA38, NAA40, NAA50, NAA50P2, NAA60, NAA80, NAAA, NAALADL2, NAB2, NABP1, NABP2, NACA, NACA4P, NACC2, NADK, NADK2, NADSYN1, NAE1, NAGA, NAGK, NAGLU,
NAGPA, NAIF1, NALCN, NALF2, NAMPT, NAMPT-AS1, NANOS1, NANOS3, NANP, NANS, NAP1L1, NAP1L4, NAPA, NAPEPLD, NAPG, NARF, NARF-AS2, NARS1, NARS2, NASP, NAT10, NAT14, NAT16, NATD1, NAV2,
NAV3, NAXD, NAXD-AS1, NAXE, NBAS, NBDY, NBEA, NBEAL1, NBEAL2, NBN, NBPF1, NBPF11, NBPF12, NBPF15, NBPF19, NBPF25P, NBPF9, NBR1, NCALD, NCAM1, NCAM1-AS2, NCAPD2, NCAPD3, NCAPG, NCAPG2,
NCAPH, NCAPH2, NCBP1, NCBP2, NCBP2AS2, NCBP2L, NCBP3, NCDN, NCEH1, NCK1, NCK1-DT, NCK2, NCKAP5L, NCKIPSD, NCLN, NCOA1, NCOA2, NCOA3, NCOA4, NCOA5, NCOA7, NCOR1, NCOR2, NCS1, NDC1,
NDC80, NDE1, NDEL1, NDFIP1, NDFIP2, NDFIP2-AS1, NDNF, NDOR1, NDRG1, NDRG2, NDRG3, NDRG4, NDST1, NDST2, NDST3, NDUFA1, NDUFA10, NDUFA11, NDUFA13, NDUFA2, NDUFA3, NDUFA5, NDUFA6, NDUFA6-DT, NDUFA7,
NDUFAB1, NDUFAF1, NDUFAF2, NDUFAF3, NDUFAF4, NDUFAF5, NDUFAF6, NDUFAF7, NDUFAF8, NDUFB1, NDUFB10, NDUFB11, NDUFB2, NDUFB2-AS1, NDUFB3, NDUFB4, NDUFB5, NDUFB6, NDUFB7, NDUFB9, NDUFC1, NDUFC2, NDUFC2-KCTD14, NDUFS1, NDUFS2,
NDUFS3, NDUFS4, NDUFS7, NDUFS8, NDUFV1, NDUFV1-DT, NDUFV2, NDUFV2-AS1, NDUFV3, NEAT1, NECAB1, NECAB2, NECAB3, NECAP1, NECAP2, NECTIN1, NECTIN2, NEDD1, NEDD4, NEDD4L, NEDD8, NEDD8-MDP1, NEDD9, NEFH, NEIL1,
NEIL2, NEIL3, NEK1, NEK11, NEK2, NEK2-DT, NEK3, NEK4, NEK5, NEK6, NEK7, NEK8, NEK9, NELFA, NELFB, NELFCD, NELFE, NELL2, NEMF, NEMP1, NEMP2, NEMP2-DT, NENF, NEPRO-AS1, NES,
NETO2, NEU1, NEURL1, NEURL1B, NEURL2, NEURL3, NEURL4, NEUROG2, NEUROG2-AS1, NF1, NF2, NFASC, NFAT5, NFATC1, NFATC2, NFATC2IP, NFATC3, NFATC4, NFE2L1, NFE2L1-DT, NFE2L2, NFE2L3, NFIA, NFIB, NFIB-AS1,
NFIC, NFIL3, NFIX, NFKB1, NFKB2, NFKBIA, NFKBIB, NFKBID, NFKBIE, NFKBIL1, NFKBIZ, NFS1, NFU1, NFX1, NFXL1, NFYA, NFYB, NFYC, NGDN, NGFR, NGLY1, NGRN, NHEJ1, NHLRC2, NHLRC3,
NHP2, NHSL1, NHSL3, NIBAN1, NIBAN2, NIBAN3, NICN1, NICOL1, NID1, NID2, NIF3L1, NIFK, NIFK-AS1, NIM1K, NIN, NINJ1, NINL, NIP7, NIPA1, NIPAL1, NIPBL, NIPSNAP1, NIPSNAP2, NISCH, NIT1,
NKAIN1, NKAIN3, NKAIN4, NKAPD1, NKAPP1, NKD2, NKILA, NKIRAS1, NKIRAS2, NKRF, NKTR, NKX2-1, NKX2-5, NKX6-1, NLE1, NLGN1, NLGN2, NLK, NLN, NLRC5, NLRP1, NLRP14, NLRX1, NMB, NMD3,
NME1, NME1-NME2, NME2, NME3, NME4, NME6, NME7, NME9, NMNAT1, NMNAT3, NMRAL1, NMRK1, NMT1, NMT2, NMUR1, NNMT, NNT, NOA1, NOAZFP, NOB1, NOC2L, NOC3L, NOC4L, NOCT, NOD1,
NOG, NOL11, NOL12, NOL3, NOL4, NOL4L, NOL4L-AS1, NOL6, NOL7, NOL8, NOL9, NOLC1, NOM1, NONO, NOP10, NOP14, NOP16, NOP2, NOP53, NOP56, NOP58, NOP9, NOPCHAP1, NORAD, NOS1AP,
NOS3, NOSIP, NOTCH1, NOTCH2P1, NOTCH3, NOTUM, NOVA1, NOVA1-DT, NOXA1, NOXO1, NPAS1, NPAS2, NPAS3, NPAT, NPC1, NPC2, NPDC1, NPHP1, NPHP3, NPHP3-ACAD11, NPHP3-AS1, NPHP4, NPL, NPLOC4, NPM1,
NPM3, NPNT, NPPB, NPPC, NPR1, NPR3, NPRL2, NPRL3, NPTN, NPTX1, NPTX2, NPW, NPY1R, NQO1-DT, NQO2, NQO2-AS1, NR0B1, NR1D2, NR1H2, NR1H3, NR2C1, NR2C2, NR2C2AP, NR2F1, NR2F1-AS1,
NR2F2, NR2F2-AS1, NR2F6, NR3C1, NR3C2, NR4A1, NR4A2, NR4A3, NR6A1, NRARP, NRAS, NRAV, NRBF2, NRBP1, NRBP2, NRCAM, NRDC, NREP, NRF1, NRG1, NRG2, NRG4, NRIP1, NRIP3, NRIP3-DT,
NRL, NRM, NRN1, NRN1L, NRP1, NRP2, NRSN2, NRSN2-AS1, NRTN, NRXN2, NRXN3, NSA2, NSD1, NSD2, NSD3, NSDHL, NSFL1C, NSG1, NSG2, NSL1, NSMAF, NSMCE1, NSMCE1-DT, NSMCE2, NSMCE4A,
NSMF, NSRP1, NSUN2, NSUN3, NSUN4, NSUN5, NSUN6, NT5C, NT5C1A, NT5C3A, NT5C3B, NT5DC1, NT5DC2, NT5DC3, NT5E, NT5M, NTAN1, NTAQ1, NTF3, NTHL1, NTMT1, NTN1, NTN3, NTN4, NTNG1,
NTNG2, NTPCR, NTRK1, NTRK2, NUB1, NUBP1, NUBP2, NUBPL, NUCB1, NUCB2, NUCKS1, NUCLEOLIN, NUDC, NUDCD1, NUDCD2, NUDCD3, NUDT1, NUDT10, NUDT11, NUDT15, NUDT16-DT, NUDT16L1, NUDT17, NUDT18, NUDT19,
NUDT2, NUDT21, NUDT3, NUDT4, NUDT5, NUDT6, NUDT8, NUDT9, NUF2, NUFIP1, NUFIP2, NUMA1, NUMBL, NUP107, NUP133, NUP153, NUP155, NUP160, NUP188, NUP205, NUP214, NUP35, NUP42, NUP43, NUP50,
NUP50-DT, NUP54, NUP58, NUP62, NUP85, NUP88, NUP93, NUP93-DT, NUP98, NUS1, NUSAP1, NUTF2, NUTM1, NUTM2A-AS1, NUTM2B-AS1, NVL, NXF1, NXN, NXPE3, NXPH1, NXPH3, NXPH4, NXT1, NXT2, NYAP1,
OAF, OARD1, OAS3, OASL, OAT, OAZ1, OAZ2, OAZ3, OBSCN-AS1, OBSL1, OCEL1, OCIAD1, OCRL, ODAD1, ODAD3, ODAD4, ODC1, ODF2, ODF2L, ODR4, OFD1, OGA, OGDH, OGFOD1, OGFOD2,
OGFOD3, OGFR, OGFR-AS1, OGG1, OGT, OIP5, OIP5-AS1, OLA1, OLFM1, OLFM2, OLFML2A, OLFML2B, OLFML3, OLIG1, OLIG2, OLMALINC, OMA1, ONECUT1, ONECUT2, OPA1, OPA3, OPHN1, OPRD1, OPRL1, OPTN,
OR2I1, OR7E14P, ORAI1, ORAI2, ORAI3, ORC1, ORC2, ORC3, ORC4, ORC5, ORC6, ORMDL1, ORMDL2, ORMDL3, OS9, OSBP, OSBP2, OSBPL10, OSBPL1A, OSBPL3, OSBPL5, OSBPL6, OSBPL7, OSBPL8, OSBPL9,
OSCAR, OSCP1, OSER1, OSER1-DT, OSGEP, OSGEPL1, OSGEPL1-AS1, OSGIN1, OSGIN2, OSMR, OSR2, OST4, OSTC, OSTF1, OSTM1, OTOP2, OTUB1, OTUD1, OTUD3, OTUD4, OTUD5, OTUD6B, OTUD7B, OTULIN, OTULIN-DT,
OTULINL, OTX1, OVCA2, OVOS2P, OXA1L, OXA1L-DT, OXCT1, OXLD1, OXNAD1, OXR1, OXSM, OXSR1, OXTR, P2RX4, P2RX5, P2RX6, P2RY2, P3H1, P3H3, P3H4, P4HA1, P4HB, P4HTM, PA2G4, PAAF1,
PABIR1, PABIR2, PABPC1, PABPC1L, PABPC4, PABPN1, PACC1, PACRG, PACRGL, PACS1, PACS2, PACSIN2, PACSIN3, PAF1, PAFAH1B1, PAFAH1B2, PAFAH1B3, PAFAH2, PAH, PAICS, PAIP1, PAIP2, PAK1, PAK1IP1, PAK4,
PAK6-AS1, PALB2, PALD1, PALLD, PALM, PALM2, PALM2AKAP2, PALM3, PALS1, PALS2, PAM, PAM16, PAN2, PAN3, PANK1, PANK1-AS1, PANK2, PANK3, PANK4, PANX1, PAPOLA, PAPOLG, PAPSS1, PAQR3, PAQR4,
PAQR5-DT, PAQR6, PAQR8, PAQR9, PAQR9-AS1, PARAIL, PARD3, PARD3B, PARD6A, PARD6B, PARD6G-AS1, PARK7, PARL, PARM1, PARN, PARP1, PARP10, PARP11, PARP12, PARP14, PARP16, PARP2, PARP3, PARP6, PARP8,
PARP9, PARS2, PARVB, PASK, PATL1, PATL1-DT, PATL2, PATZ1, PAWR, PAX5, PAX6, PAX8, PAX8-AS1, PAXBP1, PAXIP1, PAXIP1-DT, PBK, PBRM1, PBX1, PBX2, PBX3, PC, PCAT7, PCBD1, PCBD2,
PCBP1, PCBP1-AS1, PCBP2, PCBP3, PCBP4, PCCA, PCCB, PCDH1, PCDH17, PCDH9, PCDHA4, PCDHAC2, PCDHB3, PCDHGA1, PCDHGB7, PCDHGC3, PCED1A, PCED1B, PCF11, PCGF1, PCGF2, PCGF3, PCGF3-AS1, PCGF5, PCID2,
PCIF1, PCK2, PCLAF, PCM1, PCMTD1, PCMTD2, PCNA, PCNP, PCNT, PCNX1, PCNX2, PCNX3, PCNX4, PCNX4-DT, PCOLCE, PCOLCE-AS1, PCOLCE2, PCP4, PCSK1N, PCSK4, PCSK5, PCSK6, PCSK7, PCTP, PCYOX1,
PCYOX1L, PCYT1A, PCYT1B, PDAP1, PDCD10, PDCD11, PDCD2, PDCD2L, PDCD4, PDCD5, PDCD6, PDCD6IP, PDCD7, PDCL, PDCL3, PDE2A, PDE2A-AS1, PDE3A, PDE3B, PDE4A, PDE4B, PDE4C, PDE4D, PDE4D-AS1, PDE5A,
PDE6B, PDE6D, PDE7A, PDE7B-AS1, PDE8A, PDF, PDGFA, PDGFB, PDGFC, PDGFD, PDGFRA, PDGFRB, PDHA1, PDHB, PDHX, PDIA3, PDIA4, PDIA5, PDIA6, PDIK1L, PDK1, PDK2, PDK3, PDK4, PDLIM1,
PDLIM2, PDLIM4, PDLIM5, PDLIM7, PDP1, PDP2, PDPK1, PDPR2P, PDRG1, PDS5A, PDS5B, PDSS1, PDSS2, PDXDC1, PDXDC2P, PDXDC2P-NPIPB14P, PDXK, PDXP, PDXP-DT, PDZD11, PDZD2, PDZD7, PDZD8, PDZD9, PDZK1,
PDZRN3, PEAK1, PEBP4, PEDS1, PEDS1-UBE2V1, PEF1, PEG10, PELI1, PELI2, PELI3, PELO-AS1, PELP1, PELP1-DT, PEMT, PEPD, PER1, PER2, PER3, PES1, PET100, PET117, PEX1, PEX10, PEX11B, PEX11G,
PEX12, PEX13, PEX14, PEX16, PEX19, PEX2, PEX26, PEX3, PEX39, PEX5, PEX5L, PEX6, PEX7, PFAS, PFDN1, PFDN4, PFDN5, PFDN6, PFKFB2, PFKFB3, PFKFB3-AS1, PFKFB4, PFKL, PFKM, PFKP,
PFKP-DT, PFN1, PFN2, PFN4, PGAM1P11, PGAM5, PGAP1, PGAP2, PGAP3, PGAP4, PGAP6, PGBD1, PGBD2, PGBD4, PGBD5, PGCKA1, PGD, PGGHG, PGGT1B, PGK1, PGLS, PGLS-DT, PGM1, PGM2, PGM2L1,
PGM3, PGM5P2, PGM5P3-AS1, PGP, PGPEP1, PGRMC1, PGRMC2, PGS1, PHACTR2, PHACTR4, PHAF1, PHAX, PHB1, PHB2, PHC1, PHC2, PHETA1, PHF1, PHF10, PHF11, PHF12, PHF13, PHF14, PHF19, PHF2,
PHF20, PHF20L1, PHF21A, PHF21B, PHF23, PHF3, PHF5A, PHF6, PHF7, PHF8, PHIP, PHKA1, PHKA2, PHKB, PHKG1, PHKG2, PHLDA1, PHLDA1-AS1, PHLDA2, PHLDB1, PHLDB2, PHLDB3, PHLPP1, PHLPP2, PHOSPHO2,
PHPT1, PHRF1, PHTF1, PHTF2, PHYH, PHYHD1, PHYHIP, PHYHIPL, PHYKPL, PI4K2B, PI4KA, PI4KB, PIAS1, PIAS2, PIAS3, PIAS4, PIBF1, PICALM, PICART1, PIDD1, PIERCE1, PIERCE2, PIEZO1, PIF1, PIGA,
PIGB, PIGBOS1, PIGC, PIGG, PIGH, PIGL, PIGN, PIGO, PIGO-AS1, PIGP, PIGQ, PIGT, PIGU, PIGV, PIGW, PIGX, PIGZ, PIH1D1, PIH1D2, PIK3AP1, PIK3C2A, PIK3C2B, PIK3C3, PIK3CA, PIK3CA-DT,
PIK3CB, PIK3CD, PIK3IP1, PIK3R1, PIK3R2, PIK3R3, PIM1, PIM3, PIMREG, PIN1, PIN1-DT, PIN4, PINK1, PINLYP, PINX1, PIP4K2A, PIP4K2B, PIP4P1, PIP5K1B, PIP5K1C, PIP5KL1, PIPOX, PIR, PISD, PITHD1,
PITPNA-AS1, PITPNB, PITPNC1, PITPNM1, PITPNM3, PITX1, PITX1-AS1, PITX2, PITX3, PIWIL4, PIWIL4-AS1, PJA1, PJA2, PJVK, PKD1, PKD1P6, PKD2, PKDCC, PKIA, PKIB, PKIG, PKM, PKMYT1, PKN1, PKN2,
PKN3, PKNOX1, PKNOX2, PKNOX2-DT, PKP3, PKP4, PLA2G12A, PLA2G4D, PLA2G4E-AS1, PLA2G6, PLAA, PLAAT1, PLAC8, PLAC9, PLAG1, PLAGL1, PLAGL2, PLAT, PLAU, PLBD2, PLCB2, PLCB4, PLCD3, PLCG1, PLCG1-AS1,
PLCH1, PLCL1, PLCL2, PLCXD1, PLD1, PLD2, PLD5, PLD6, PLEC, PLEKHA1, PLEKHA2, PLEKHA3, PLEKHA5, PLEKHA6, PLEKHA7, PLEKHA8, PLEKHA8P1, PLEKHB1, PLEKHB2, PLEKHF1, PLEKHF2, PLEKHG1, PLEKHG2, PLEKHG3, PLEKHG4,
PLEKHG4B, PLEKHG5, PLEKHG6, PLEKHH1, PLEKHH2, PLEKHH3, PLEKHJ1, PLEKHM1, PLEKHM2, PLEKHM3, PLEKHO1, PLEKHO2, PLGRKT, PLIN2, PLIN3, PLK1, PLK2, PLK3, PLK4, PLK5, PLLP, PLOD1, PLOD2, PLOD3, PLP1,
PLP2, PLPBP, PLPP1, PLPP3, PLPP5, PLPP6, PLPP7, PLPPR1, PLPPR5, PLRG1, PLSCR1, PLSCR3, PLSCR4, PLTP, PLXDC1, PLXNA2, PLXNA3, PLXNA4, PLXNB1, PLXNB2, PLXNB3, PLXNC1, PMAIP1, PMEL, PMEPA1,
PMF1, PMF1-BGLAP, PMFBP1, PML, PMM1, PMP22, PMPCA, PMPCB, PMS1, PMS2, PMS2CL, PMS2P3, PMS2P4, PMS2P7, PMVK, PNCK, PNISR, PNKD, PNKP, PNMA1, PNMA2, PNMA3, PNMA8A, PNN, PNO1,
PNP, PNPLA2, PNPLA3, PNPLA6, PNPLA7, PNPLA8, PNPO, PNPT1, PNRC1, PNRC1-DT, PNRC2, POC1A, POC5, PODXL, POFUT1, POFUT2, POFUT3, POFUT4, POGK, POGLUT1, POGLUT2, POGLUT3, POGZ, POLA1, POLA2,
POLD1, POLD2, POLD3, POLD4, POLDIP2, POLDIP3, POLE, POLE2, POLE3, POLE4, POLG, POLG-DT, POLG2, POLH, POLI, POLK, POLM, POLN, POLQ, POLR1A, POLR1B, POLR1C, POLR1E, POLR1F, POLR1G,
POLR1H, POLR1HASP, POLR2B, POLR2C, POLR2D, POLR2E, POLR2F, POLR2F-AS1, POLR2G, POLR2H, POLR2I, POLR2J, POLR2J3-UPK3BL2, POLR2J4, POLR2K, POLR2L, POLR2M, POLR3A, POLR3B, POLR3C, POLR3D, POLR3E, POLR3F, POLR3G, POLR3H,
POLR3K, POLRMT, POM121, POM121C, POMGNT1, POMGNT2, POMK, POMT1, POMT2, POMZP3, PON2, POP1, POP4, POP5, POP7, POR, POT1, POU2AF3, POU2F1, POU2F2, POU3F1, POU3F2, POU3F3, POU6F1, POU6F2,
PPA1, PPA2, PPAN, PPAN-P2RY11, PPARA, PPARD, PPARGC1B, PPAT, PPCDC, PPCS, PPDPF, PPEF1, PPFIA1, PPFIA3, PPFIA4, PPFIBP1, PPFIBP2, PPHLN1, PPIA, PPIAP68, PPIB, PPIC, PPID, PPIE, PPIEL,
PPIF, PPIG, PPIH, PPIL1, PPIL2, PPIL3, PPIL4, PPIL6, PPIP5K2, PPL, PPM1A, PPM1B, PPM1D, PPM1E, PPM1F, PPM1G, PPM1H, PPM1J, PPM1K, PPM1K-DT, PPM1L, PPM1M, PPOX, PPP1CA, PPP1CB,
PPP1CC, PPP1R10, PPP1R11, PPP1R12A, PPP1R12A-AS1, PPP1R12B, PPP1R12C, PPP1R13B, PPP1R13B-DT, PPP1R13L, PPP1R14A, PPP1R14B, PPP1R14B-AS1, PPP1R14C, PPP1R15B, PPP1R16A, PPP1R18, PPP1R1C, PPP1R2, PPP1R21, PPP1R26, PPP1R35, PPP1R35-AS1, PPP1R37, PPP1R3B,
PPP1R3C, PPP1R3D, PPP1R3E, PPP1R3F, PPP1R42, PPP1R7, PPP1R8, PPP1R9A, PPP1R9B, PPP2CA, PPP2CB, PPP2R1A, PPP2R1B, PPP2R2A, PPP2R2C, PPP2R2D, PPP2R3A, PPP2R3B, PPP2R3C, PPP2R5A, PPP2R5B, PPP2R5C, PPP2R5D, PPP2R5E, PPP3CA,
PPP3CA-DT, PPP3CB-AS1, PPP3CC, PPP3R1, PPP4C, PPP4R1, PPP4R2, PPP4R3A, PPP4R3B, PPP4R3B-DT, PPP4R4, PPP5C, PPP5D1P, PPP6C, PPP6R1, PPP6R2, PPP6R3, PPRC1, PPT1, PPT2, PPT2-EGFL8, PPWD1, PQBP1, PRAC2, PRAF2,
PRAME, PRAME-AS, PRANCR, PRC1, PRCC, PRCP, PRDM1, PRDM10, PRDM10-DT, PRDM11, PRDM15, PRDM16, PRDM16-DT, PRDM2, PRDM4, PRDM5, PRDM6-AS1, PRDM8, PRDX1, PRDX2, PRDX4, PRDX5, PRDX6, PRECSIT, PRELID1,
PRELID2, PRELID3A, PRELID3B, PRELID3BP5, PREP, PREPL, PREX1, PRH1, PRH1-PRR4, PRICKLE1, PRICKLE2-AS3, PRICKLE3, PRIM1, PRIM2, PRIMA1, PRIMPOL, PRKAA1, PRKAA2, PRKAB1, PRKAB1-AS1, PRKAB2, PRKACA, PRKACB, PRKAG1, PRKAG2,
PRKAR1A, PRKAR2A, PRKAR2A-AS1, PRKAR2B, PRKCA, PRKCE, PRKCG, PRKCH, PRKCI, PRKCQ, PRKCQ-AS1, PRKCSH, PRKCZ, PRKD1, PRKD2, PRKD3, PRKD3-DT, PRKDC, PRKG1, PRKN, PRKRA, PRKRIP1, PRLR, PRMT1, PRMT2,
PRMT2IP, PRMT3, PRMT5, PRMT5-DT, PRMT6, PRMT7, PRMT8, PRMT9, PRND, PRNP, PRO1804, PROCA1, PRODHLP, PROK2, PROKR1, PRORP, PROS1, PROSER1, PROSER3, PROX1, PROX1-AS1, PRP4K, PRPF18, PRPF19, PRPF3,
PRPF31, PRPF38A, PRPF38B, PRPF39-DT, PRPF4, PRPF40A, PRPF40B, PRPF6, PRPF8, PRPH, PRPS2, PRPSAP1, PRPSAP2, PRR11, PRR13, PRR14, PRR14L, PRR15, PRR16, PRR3, PRR4, PRR5, PRR5-ARHGAP8, PRR5L, PRR7,
PRRC1, PRRC2A, PRRC2B, PRRC2C, PRRG1, PRRG4, PRRT1, PRRT2, PRRT3-AS1, PRSS12, PRSS27, PRSS35, PRSS36, PRSS51, PRSS56, PRTFDC1, PRTG, PRUNE1, PRUNE2, PRXL2C, PSAT1, PSCA, PSD, PSD2-AS1, PSD3,
PSEN1, PSENEN, PSIP1, PSKH1, PSMA1, PSMA2, PSMA2P3, PSMA3, PSMA3-AS1, PSMA4, PSMA5, PSMA7, PSMB1, PSMB10, PSMB3, PSMB4, PSMB5, PSMB8, PSMB9, PSMC2, PSMC3, PSMC3IP, PSMC4, PSMC5, PSMC6,
PSMD1, PSMD10, PSMD11, PSMD12, PSMD13, PSMD14, PSMD14-DT, PSMD2, PSMD3, PSMD4, PSMD5, PSMD6, PSMD7, PSMD7-DT, PSMD8, PSMD9, PSME1, PSME2, PSME3, PSME3IP1, PSME4, PSMF1, PSMG1, PSMG2, PSMG3,
PSMG3-AS1, PSMG4, PSORS1C1, PSPC1, PSPH, PSRC1, PSTK, PTAR1, PTBP1, PTBP2, PTBP3, PTCD1, PTCD2, PTCD3, PTCH1, PTCH2, PTDSS1, PTDSS2, PTEN, PTGER2, PTGES2, PTGES2-DT, PTGES3, PTGFRN, PTGIS,
PTGR1, PTGR2, PTGR3, PTH1R, PTHLH, PTK2, PTK2B, PTK6, PTK7, PTMA, PTMS, PTN, PTOV1, PTOV1-AS1, PTP4A1, PTP4A2, PTPA, PTPDC1, PTPMT1, PTPN1, PTPN11, PTPN12, PTPN13, PTPN14, PTPN18,
PTPN2, PTPN21, PTPN23, PTPN23-DT, PTPN4, PTPN5, PTPN9, PTPRA, PTPRB, PTPRD, PTPRD-AS1, PTPRD-DT, PTPRE, PTPRF, PTPRG, PTPRH, PTPRJ, PTPRK, PTPRU, PTPRZ1, PTRH1, PTRH2, PTRHD1, PTS, PTTG1,
PTTG1IP, PUDP, PUF60, PUM1, PUM2, PUM3, PURA, PURB, PURG, PURPL, PUS1, PUS10, PUS7, PUS7L, PUSL1, PVALB, PVR, PVRIG, PVT1, PWP1, PWWP2A, PWWP2B, PWWP3A, PXDC1, PXDN,
PXK, PXMP2, PXMP4, PXN, PXN-AS1, PXYLP1, PYCARD, PYCR1, PYCR2, PYCR3, PYDC1, PYGB, PYGL, PYGO1, PYGO2, PYM1, PYROXD1, PYURF, PYY, QARS1, QDPR, QKI, QPCTL, QRICH1, QRSL1,
QSER1, QSOX1, QTGAL, QTMAN, QTRT1, QTRT2, R3HCC1, R3HDM1, R3HDM2, R3HDM2-DT, R3HDM4, RAB10, RAB11A, RAB11B, RAB11B-AS1, RAB11FIP2, RAB11FIP3, RAB11FIP4, RAB11FIP5, RAB12, RAB13, RAB14, RAB18, RAB1A, RAB1B,
RAB21, RAB23, RAB24, RAB26, RAB27A, RAB28, RAB29, RAB2A, RAB2B, RAB30, RAB30-DT, RAB31, RAB32, RAB33B, RAB33B-AS1, RAB34, RAB35, RAB35-AS1, RAB37, RAB3A, RAB3C, RAB3D, RAB3GAP2, RAB3IL1, RAB3IP,
RAB3IP-DT, RAB40B, RAB40C, RAB4A, RAB4A-AS1, RAB4B, RAB5A, RAB5B, RAB5IF, RAB6A, RAB6B, RAB7A, RAB8A, RABAC1, RABEP1, RABEP2, RABEPK, RABGAP1, RABGAP1L, RABGAP1L-DT, RABGEF1, RABGGTA, RABGGTB, RABIF, RABL3,
RABL6, RAC1, RAC3, RACGAP1, RACK1, RAD1, RAD17, RAD18, RAD21, RAD21-AS1, RAD23A, RAD23B, RAD50, RAD51, RAD51-AS1, RAD51AP1, RAD51B, RAD51C, RAD51D, RAD52, RAD54B, RAD54L, RAD9A, RADX, RAE1,
RAET1G, RAET1K, RAF1, RAG1, RAG2, RAI1, RAI14, RALA, RALB, RALBP1, RALGAPA1, RALGAPA2, RALGAPB, RALGDS, RALGPS1, RALGPS2, RALY, RAMAC, RAMP1, RAN, RANBP1, RANBP10, RANBP17, RANBP2, RANBP3,
RANBP3-DT, RANBP6, RANBP9, RANGAP1, RANGRF, RAP1A, RAP1B, RAP1GAP, RAP1GDS1, RAP2A, RAP2B, RAP2C, RAP2C-AS1, RAPGEF1, RAPGEF2, RAPGEF3, RAPGEF4, RAPGEF4-AS1, RAPGEF5, RAPGEF6, RAPGEFL1, RAPH1, RARA, RARS1, RARS2,
RASA1, RASA2, RASA3, RASAL1, RASAL2, RASAL2-AS1, RASAL3, RASD1, RASD2, RASEF, RASGEF1A, RASGEF1B, RASGEF1C, RASGRF1, RASGRP1, RASGRP2, RASGRP3, RASIP1, RASL10A, RASL11A, RASL11B, RASSF1, RASSF1-AS1, RASSF2, RASSF3,
RASSF3-AS1, RASSF4, RASSF5, RASSF8, RASSF8-AS1, RAVER1, RAVER2, RB1, RB1-DT, RB1CC1, RBAK, RBAK-RBAKDN, RBBP4, RBBP5, RBBP6, RBBP7, RBBP8, RBBP9, RBCK1, RBFA, RBFOX2, RBIS, RBKS, RBL1, RBL2,
RBM10, RBM12, RBM12B, RBM12B-DT, RBM14, RBM14-RBM4, RBM15, RBM15-AS1, RBM15B, RBM17, RBM18, RBM19, RBM20, RBM22, RBM23, RBM25, RBM26, RBM26-AS1, RBM27, RBM27-POU4F3, RBM28, RBM3, RBM33, RBM33-DT, RBM34,
RBM38, RBM39, RBM4, RBM42, RBM45, RBM47, RBM48, RBM4B, RBM5, RBM6, RBM7, RBM8A, RBMS1, RBMX, RBMX2, RBMXL1, RBP1, RBPJ, RBPJL, RBPMS, RBPMS-AS1, RBPMS2, RBSN, RBX1, RC3H1,
RC3H1-DT, RC3H2, RCAN1, RCAN2, RCAN2-DT, RCBTB1, RCBTB2, RCC1, RCC2, RCC2-AS1, RCCD1, RCE1, RCHY1, RCL1, RCN1, RCN2, RCOR1, RCOR2, RCOR3, RCVRN, RDH10, RDH10-AS1, RDH11, RDX, REC8,
RECK, RECQL, RECQL4, RECQL5, REEP1, REEP2, REEP3, REEP4, REEP5, REEP6, REG4, REL, REL-DT, RELA, RELCH, RELL2, RELN, RELT, REPIN1, REPS1, RER1, RERE, RERG, RESF1, REST,
RET, RETREG1, RETREG2, RETREG3, RETSAT, REV1, REV3L, REX1BD, REXO1, REXO2, REXO4, REXO5, RF02164, RFC1, RFC2, RFC4, RFESD, RFFL, RFK, RFPL2, RFT1, RFTN2, RFWD3, RFX1, RFX2,
RFX2-AS1, RFX3, RFX4, RFX5, RFX5-AS1, RFXANK, RGCC, RGL1, RGL2, RGMA, RGMB, RGMB-AS1, RGP1, RGPD8, RGS10, RGS12, RGS14, RGS16, RGS17, RGS19, RGS2, RGS20, RGS3, RGS5, RGS6,
RGS7, RGS7BP, RGS9, RGS9BP, RHBDD1, RHBDD2, RHBDD3, RHBDF1, RHBDF2, RHBDL3, RHBG, RHCE, RHEB, RHEBL1, RHNO1, RHOA, RHOB, RHOBTB1, RHOBTB2, RHOBTB2-AS1, RHOBTB3, RHOC, RHOF, RHOG, RHOJ,
RHOQ, RHOT1, RHOT2, RHOU, RHPN1, RHPN1-AS1, RIBC1, RIBC2, RIC1, RIC8A, RIC8B, RICTOR, RIDA, RIF1, RIGI, RIIAD1, RILP, RILPL1, RILPL2, RIMKLB, RIMOC1, RIMS1, RIN1, RING1, RINT1,
RIOK1, RIOK2, RIOK3, RIOX2, RIPK1, RIPK2, RIPOR1, RIPOR2, RIT1, RITA1, RLF, RLIG1, RLIM, RMC1, RMDN1, RMDN3, RMI1, RMI2, RMND1, RMND5A, RMND5B, RMP24, RMP64, RMRP, RN7SK,
RN7SKP114, RN7SKP152, RN7SKP175, RN7SKP210, RN7SKP92, RN7SL1, RN7SL104P, RN7SL160P, RN7SL178P, RN7SL2, RN7SL3, RN7SL382P, RN7SL444P, RN7SL521P, RN7SL525P, RN7SL688P, RN7SL736P, RN7SL784P, RNA5SP146, RNA5SP155, RNA5SP158, RNA5SP18, RNA5SP21, RNA5SP245, RNA5SP283,
RNA5SP351, RNA5SP395, RNA5SP456, RNA5SP530, RNA5SP532, RNA5SP89, RNASE11, RNASE4, RNASEH1, RNASEH1-DT, RNASEH2A, RNASEH2B, RNASEH2C, RNASEK, RNASEK-C17orf49, RNASET2, RND1, RND2, RND3, RNF10, RNF103, RNF103-CHMP3, RNF11, RNF111, RNF113A,
RNF114, RNF115, RNF121, RNF123, RNF126, RNF13, RNF130, RNF138, RNF139, RNF139-DT, RNF14, RNF141, RNF144A, RNF144B, RNF145, RNF146, RNF149, RNF150, RNF152, RNF157, RNF157-AS1, RNF166, RNF167, RNF168, RNF169,
RNF170, RNF181, RNF182, RNF185, RNF187, RNF19A, RNF19B, RNF2, RNF20, RNF207, RNF208, RNF213, RNF213-AS1, RNF214, RNF215, RNF216, RNF216P1, RNF217, RNF217-AS1, RNF220, RNF227, RNF24, RNF25, RNF26, RNF31,
RNF34, RNF38, RNF4, RNF40, RNF41, RNF43, RNF44, RNF5, RNF6, RNF7, RNF8, RNFT1, RNFT1-DT, RNGTT, RNH1, RNMT, RNPC3, RNPC3-DT, RNPEP, RNPS1, RNU1-1, RNU1-2, RNU1-38P, RNU1-8P, RNU11,
RNU12, RNU2-17P, RNU2-2, RNU2-4P, RNU2-51P, RNU4-1, RNU4-2, RNU4-49P, RNU4-71P, RNU4-84P, RNU4ATAC, RNU5A-1, RNU5A-8P, RNU5B-1, RNU5D-1, RNU5E-1, RNU5E-4P, RNU5E-6P, RNU5F-1, RNU6-1, RNU6-103P, RNU6-1309P, RNU6-171P, RNU6-2, RNU6-270P,
RNU6-431P, RNU6-433P, RNU6-559P, RNU6-563P, RNU6-611P, RNU6-678P, RNU6-8, RNU6-869P, RNU6-9, RNU6-92P, RNU6-94P, RNU6ATAC, RNU6ATAC34P, RNU7-1, RNU7-160P, RNU7-27P, RNVU1-15, RNVU1-21, RNVU1-26, RNVU1-27, RNVU1-28, RNVU1-2A, RNVU1-34, RNVU1-4, RNVU1-6,
RNY1, RNY1P11, RNY3, RNY4, RO60, ROBO1, ROBO3, ROCK1, ROCK1P1, ROCK2, ROGDI, ROM1, ROMO1, ROPN1L, ROR1, ROR2, RORA, RORA-AS1, RP9, RP9P, RPA1, RPA2, RPA3, RPAIN, RPAP1,
RPAP2, RPAP3, RPE, RPF1, RPF2, RPGR, RPGRIP1L, RPIA, RPL10, RPL10A, RPL11, RPL13, RPL13A, RPL13P5, RPL14, RPL15, RPL17, RPL17-C18orf32, RPL18, RPL18A, RPL19, RPL21, RPL21P25, RPL22, RPL22L1,
RPL23, RPL23A, RPL23AP21, RPL23AP79, RPL24, RPL26, RPL26L1, RPL26L1-AS1, RPL27, RPL27A, RPL28, RPL29, RPL3, RPL30, RPL30P9, RPL31, RPL31P35, RPL32, RPL32P27, RPL32P3, RPL34, RPL34-DT, RPL35, RPL35A, RPL36,
RPL36A, RPL36A-HNRNPH2, RPL36AL, RPL37, RPL37A, RPL37A-DT, RPL38, RPL39L, RPL4, RPL41, RPL5, RPL6, RPL7, RPL7A, RPL7AP47, RPL7L1, RPL7L1P9, RPL8, RPL9, RPLP0, RPLP0P12, RPLP0P2, RPLP1, RPLP2, RPN1,
RPN2, RPP14, RPP21, RPP25L, RPP30, RPP38, RPP38-DT, RPP40, RPPH1, RPRD1B, RPRD2, RPRM, RPS10, RPS10-NUDT3, RPS11, RPS12, RPS13, RPS13P8, RPS14, RPS15, RPS15A, RPS16, RPS17, RPS17P7, RPS18,
RPS18P11, RPS19, RPS19BP1, RPS2, RPS20, RPS20P28, RPS21, RPS21-DT, RPS23, RPS24, RPS25, RPS26, RPS27, RPS27A, RPS27L, RPS28, RPS29, RPS2P46, RPS3, RPS3A, RPS4X, RPS4XP16, RPS5, RPS6, RPS6KA1,
RPS6KA2, RPS6KA3, RPS6KA4, RPS6KA5, RPS6KB1, RPS6KB2, RPS6KC1, RPS6KL1, RPS6P17, RPS7, RPS8, RPS9, RPSA, RPSAP31, RPTOR, RPUSD1, RPUSD2, RPUSD3, RPUSD4, RRAD, RRAGA, RRAGB, RRAGC, RRAGC-DT, RRAGD,
RRAS, RRAS2, RRBP1, RREB1, RRM1, RRM2, RRM2B, RRN3, RRN3P1, RRP1, RRP15, RRP1B, RRP36, RRP7A, RRP7BP, RRP8, RRP9, RRS1, RRS1-DT, RSAD1, RSAD2, RSBN1, RSBN1L, RSL1D1, RSL24D1,
RSPH1, RSPH1-DT, RSPH14, RSPH3, RSPH4A, RSPO1, RSPO2, RSPRY1, RSRC1, RSRC2, RSRP1, RSU1, RTCA, RTCB, RTEL1, RTEL1-TNFRSF6B, RTF1, RTF2, RTKN, RTKN2, RTL10, RTL8A, RTL8B, RTL8C, RTL9,
RTN1, RTN3, RTN4, RTN4IP1, RTN4R, RTN4RL1, RTRAF, RTTN, RUBCN, RUBCNL, RUFY1, RUFY2, RUFY3, RUFY4, RUMY1, RUMY4, RUNDC3A, RUNDC3B, RUNX1T1, RUNX2, RUSC1, RUSC1-AS1, RUSC2, RUSF1, RUSF1-DT,
RUVBL1, RUVBL2, RWDD1, RWDD2B, RWDD3, RWDD3-DT, RXRA, RXRB, RXYLT1, RYK, RYR2, S100A1, S100A10, S100A11, S100A13, S100A16, S100A2, S100PBP, S1PR1, SAAL1, SAC3D1, SACK1D, SAE1, SAFB, SAFB2,
SALL1, SALL2, SALL3, SAMD10, SAMD11, SAMD13, SAMD14, SAMD15, SAMD4A, SAMD4B, SAMD8, SAMM50, SAMTOR, SANBR, SAP130, SAP18, SAP30, SAP30-DT, SAP30BP, SAP30L, SAP30L-AS1, SAPCD2, SAR1A, SAR1B, SARAF,
SARS2, SART1, SART3, SASH1, SASS6, SAT1, SAT1-DT, SAT2, SATB2, SATB2-AS1, SAV1, SAXO1, SAXO2, SAXO3, SAXO4, SAXO5, SAXO6, SAYSD1, SBDS, SBDSP1, SBF1, SBF2, SBF2-AS1, SBK1, SBNO1,
SBNO1-AS1, SBNO2, SC5D, SCAANT1, SCAF1, SCAF11, SCAF4, SCAF8, SCAI, SCAMP1, SCAMP1-AS1, SCAMP2, SCAMP3, SCAMP4, SCAMP5, SCAND1, SCAP, SCAPER, SCARA3, SCARA5, SCARB1, SCARB2, SCARNA13, SCARNA16, SCARNA17,
SCARNA2, SCCPDH, SCFD1, SCFD2, SCG2, SCGN, SCHIP1, SCIRT, SCLT1, SCLY, SCMH1, SCMH1-DT, SCML1, SCML2, SCN1B, SCN3A, SCN4B, SCN8A, SCNN1G, SCO1, SCO2, SCRIB, SCRN2, SCRN3, SCTR-AS1,
SCUBE1, SCYL1, SCYL2, SCYL2P1, SCYL3, SDAD1P1, SDC1, SDC2, SDC3, SDC4, SDCBP, SDCBP2, SDCBP2-AS1, SDCCAG8, SDE2, SDF2, SDF2L1, SDF4, SDHA, SDHAF1, SDHAF2, SDHAF3, SDHAP1, SDHAP2, SDHAP3,
SDHAP4, SDHB, SDHC, SDHD, SDK1, SDK2, SDR39U1, SEC11C, SEC13, SEC14L1, SEC14L2, SEC14L5, SEC16A, SEC1P, SEC22A, SEC22B, SEC22C, SEC23A, SEC23A-AS1, SEC23B, SEC23IP, SEC24A, SEC24B, SEC24B-AS1, SEC24C,
SEC24D, SEC31A, SEC61A1, SEC61A2, SEC61B, SEC61G, SEC61G-DT, SEC62, SEC63, SECISBP2, SECTM1, SEH1L, SEL1L, SELENOF, SELENOH, SELENOI, SELENOK, SELENOM, SELENON, SELENOO, SELENOOLP, SELENOS, SELENOT, SELENOW, SELL,
SEMA3A, SEMA3B, SEMA3C, SEMA3D, SEMA3E, SEMA3F, SEMA4B, SEMA4C, SEMA4F, SEMA4G, SEMA5B, SEMA6A, SEMA6B, SEMA6C, SEMA7A, SENP2, SENP3, SENP5, SENP6, SENP8, SEPHS1, SEPSECS, SEPTIN1, SEPTIN10, SEPTIN11
